# Dopamine Uptake (GO:0090494)

Organism: Homo sapiens
Source: Enrichr library GO Biological Process 2026
Set type: genes annotated to a Gene Ontology biological process
Resource: http://www.geneontology.org/

Genes (9):
SLC22A3, SLC18A1, SLC29A4, SLC22A1, SLC6A2, SLC6A3, SNCA, MAPK15, SLC22A2
